# NONHSAG055332

Organism: Homo sapiens
Source: miEAA, NPInter mature

microRNAs (34):
hsa-miR-381-3p, hsa-miR-330-3p, hsa-miR-21-3p, hsa-miR-10b-3p, hsa-miR-374b-3p, hsa-miR-339-5p, hsa-miR-374a-3p, hsa-miR-708-3p, hsa-miR-217-5p, hsa-miR-10a-3p, hsa-miR-211-3p, hsa-miR-154-3p, hsa-miR-590-3p, hsa-miR-142-3p, hsa-miR-382-5p, hsa-miR-5590-3p, hsa-miR-320c, hsa-miR-487a-3p, hsa-miR-28-3p, hsa-miR-320d, hsa-miR-129-5p, hsa-miR-486-3p, hsa-miR-3139, hsa-miR-4429, hsa-miR-369-3p,
hsa-miR-340-5p, hsa-miR-320b, hsa-miR-6884-5p, hsa-miR-6835-3p, hsa-miR-204-3p, hsa-miR-300, hsa-miR-409-5p, hsa-miR-136-3p, hsa-miR-665
